Organism: Homo sapiens
Source: Harmonizome dataset GDSC Cell Line Gene Expression Profiles
Set type: cell line
Association: gene-cell line associations by differential expression of gene across cell lines
Measurement: gene expression by microarray

High expression (207):
YARS2 C5AR1 WDR3 OXSR1 NSUN3 PIH1D1 IL11 GTPBP4 MBD1 NRBF2 DDX27 ZNF226 CDC37 SEC23B UBL5 LINC00869 CIAO1 TAF13 SLC35H1 NXF2 OGDH IAPP NIT1 TOR1AIP2 ZNF557
CCDC91 OLAH TRMT13 TYW1 CTBS NME6 CHRNA9 PCOLCE2 GPN2 HHIPL2 DERL2 RIT1 TMED5 NRAS TIMP4 STXBP3 TGFBR3 SERINC3 PSMA5 ZFPL1 CLCC1 MED21 SSB ETNK1 PRPF38B
PFDN6 GOLT1B NIP7 FAM32A FCAR AZI2 CASP8 RRP12 TM7SF2 RECQL GLMN DNTTIP2 WDR73 EXTL2 TXNDC9 EIF1B BMP6 CHMP2A MRPL34 TMEM184C GBA3 SMUG1 IGF1R GNG5 RHCG
COA4 TMEM185B PF4 LYRM2 KLHL18 SUPT7L TFG DNM1L MAGEA10 ERGIC2 SVEP1 PC UBE2M NOC3L FBXL12 RABEPK ACOT8 RAB5A MRPS35 PTS EBNA1BP2 GPS2 PON3 KRT10 TRIP12
COQ10B MTX1 PCYT1A MCTP2 SLC22A4 ITPR2 ATP2C1 BLZF1 TBC1D5 LINC00339 FTSJ3 DRG2 ECH1 RPF1 HSPBAP1 DYNC1LI1 GTF3C3 DAPK3 DPM1 MAGEC1 ACTC1 SLC35G2 PTPRN B9D1 GDAP2
ACVR2A WDR45 MAGEB2 NOP16 LAMTOR5 RTCA CD58 CIAO2B TIMM8A SLC33A1 TRIP11 UTP6 DDX18 SLC50A1 CASP9 SUSD5 SART1 ATP2B1 SULT1A2 ADAT1 MTX2 EMG1 ZNF419 GLT8D2 ZNF35
MAN1A2 CCS DIPK1A TNFAIP1 CREM THOC5 WDR46 MUS81 TIMM23 SFMBT1 ALKBH1 FSTL3 PEX12 IFRD1 BCAS2 NID2 UTP14A PEX7 GTF2B SIKE1 FASTKD5 COPG1 MOCS3 NFIL3 TCHH
GAR1 EIF4G3 DNAJC1 RNF25 MAGEC2 CALCA LYPD3 VTN PHTF1 AGL SCAMP3 ARFIP2 TMEM45A GNAI3 DGUOK HYAL1 ZNF197 ABCB6 POP5 ARIH2 GYS1 ZNF239 AOX1 LYPLA2 ITPR1
RWDD3 HSPB3 VPS33B TNFRSF11B CCN5 CYP24A1 SLC25A32

Low expression (483):
GP2, TFAP4, ABI3BP, TSC1, R3HDM2, GATA4, CHST1, H2AC11, UGT2B17, CAPN3, ZNF91, IFIH1, ANKRD10, CAPN6, GJA5, RGS12, OPRL1, TSGA10, DMD, LOC257152, SNRPN, PDE6C, SPOCK3, ITGAX, ZBTB33,
GRM1, CACNG1, MC3R, TREX2, GHSR, DMP1, FN3KRP, GOLGA2P5, EHMT2, TNP2, GPD1, GABRA2, NPHS2, ELOVL4, ADGRB1, ST8SIA2, PLA2G4B, PARP6, IL12RB2, RNF39, ALOXE3, CCL23, ASIC1, PDYN, PPP2R5D,
MMP20, ARHGEF6, MAN1A1, H4C7, EPB41L4A, CLDN17, ADAMTS2, GCNT2, ACSM1, GCNT4, CCN6, KLHL11, CELP, ERAP2, RNASEH2A, SLC22A2, DRD1, RALGDS, FGF3, DACH1, SRD5A2, ELAVL3, CEP295, CRYBA4, AICDA,
MCM4, ALG9, OAS3, NPY1R, MMP2, MTNR1B, HIC1, FMO6P, BAAT, TCL6, FANCG, DGCR11, SOX14, HAPLN1, EPHA4, INPP5F, ATP1A3, FCGR2A, POLD2, ADCK2, MYOZ2, RPS2, PMS2P4, DHODH, MRPS2,
ZNF81, CTNNA3, DUSP26, ZNF395, UBE2I, DYRK1B, GPR19, NECTIN1, MATN1, PTPRC, MYO6, CNKSR2, ZNF516, SNN, DGKB, CABP2, MAGEB3, GFRA2, KCNH1, PTPN22, H3C4, PHF2, IL12B, FOCAD, BTBD2,
KCNJ9, FDXR, CHRND, FLJ11292, LGALS2, CREBZF, KRT15, CDH7, ZNF354A, KDM4D, IL37, GHR, PLEKHJ1, CEP131, CYTH3, RPL9, BMP15, EEF1A1, NR3C2, TMEM97, WNT3, TFDP1, TAS2R8, SOX2, TARBP1,
HNRNPUL2, TMEM106C, GALR2, TRPC6, POU4F3, BMX, MMP28, FBP2, RFC5, PLEKHA5, PCSK5, PRDM14, PAQR4, CBFA2T3, CASP3, DENND1C, NRG1, KRT76, SPMAP2, HSP90AA1, MYO3A, CHRD, CS, RGS1, SREK1IP1,
COL9A1, CR2, PTPRT, PIGR, CCDC102B, NPM1, RBM23, SSX1, HNRNPA3P1, CST1, CENPU, KEAP1, GAMT, LIG1, RUNDC3B, DBF4B, SPTB, RPL23A, LY6G6D, TAF5, GNGT1, RNF8, ZP4, KLHL9, LRRC2,
TSPAN8, TAS2R10, SELENOP, GMDS, C5, TTC21B, OR10H2, IFNB1, HSD17B7, SMARCD2, TRIM23, PRX, EHMT1, CRLF2, TAS2R9, FHL5, LRRC3, SLC6A1, LRRC17, SET, DDN, PCDHA2, MAP9, PCDHB12, LOC202181,
RBBP4, ALDH6A1, LPCAT1, UTP18, DOCK2, HUWE1, LMNB2, ATG10, APBB1IP, MAG, MPPED2, GJA4, SLC43A3, TSPAN5, MAL, SEMA6D, PAX3, ARHGAP24, RPS7, SLC25A10, CDHR5, DYRK2, TIMELESS, PPA2, KRT3,
FAM124B, SLC28A2, AKAP1, ABCG4, PRSS50, KBTBD11, PEBP1, WNT5B, NIN, DAPK2, PTPN7, VPS50, CDSN, VGF, PSPC1, GABRP, CDS1, MYF5, SPI1, SLC1A2, CLDN18, MAN1C1, CDX4, GPER1, UBQLN3,
LIN7A, MAGEB1, NRXN3, AFF3, PEX1, BPESC1, ACSBG2, KANK1, PEX11B, ALAS2, MYO1A, ITGB1BP2, DOC2B, H3-3B, DCHS2, TWIST1, IDO1, KRT84, EDA, MAF, SHC3, KCNK10, HAO2, ERBB4, TMEM255A,
COL11A1, CCL18, RTN1, HAUS2, ZNF236, CD72, ING1, NUDT1, LPO, MLLT3, SYT1, NOL4, TPT1, PURG, ODF1, ANXA9, BTBD9, NAV3, EPB42, ALX3, LYVE1, REG1A, GSC2, ARSJ, TERT,
NR1I3, CELF2, MCM3, STK11, CSRP3, IPCEF1, KIF17, HMGB2, P2RY6, KRTAP4-7, OAS2, ZNF83, MYO1D, PCDHB11, RIMS1, COLGALT2, ZNF767P, SCT, ADAMTS5, CHAT, TTLL7, EPB41L3, PRDM9, TH, MAGEL2,
PSG7, MYT1L, ABO, ZNF253, KCNC4, AASS, TBCD, GCKR, SEPTIN8, CDR1, CD37, INSL6, RCAN3, FSHB, ZNF93, GPR6, OAZ1, RPL39, CROT, MCM5, AKR7A3, ESR2, RPS15A, SCEL, THUMPD2,
ANAPC2, HOXD12, MED12, SLC12A2, RSPH6A, GPR183, ZNF674, NRGN, RPL41, FBL, CXCL11, B3GALT2, PRTN3, RPS4X, HSPB7, CX3CR1, NANOG, H3C8, DCLK2, RRAGD, ACTL7A, HDAC9, MAGEA11, CSH1, HNRNPA1,
ANO3, RNFT2, CIT, LIMD2, RPS18, OTUD7B, DCTPP1, TSPAN2, PRSS1, VRK1, HHCM, RAB40B, SNX24, RNASET2, WT1, THOP1, NOC4L, ASPA, SUMO2, LRTM1, HBZ, MX1, DDO, NMBR, DNMT3L,
NEIL3, ADAM22, IL17RB, CYP26A1, RPL37, INSL5, BIK, PRRG3, CYSLTR1, TNFSF15, CADM4, CFAP45, ADRA1D, GFRA4, COLQ, FGF13, CRYAA, VAC14, SULF1, CFAP74, SMYD3, CEP162, FAT4, NKX2-5, BST1,
P2RY13, DAZL, TAS2R13, LSAMP, PGR, SERHL2, CBX7, CILK1, YBX1, CDK3, NKX6-1, DNALI1, LDB1, FZD8, CPLX2, NUP85, SP1, ENTPD1, ATP1B4, EIF4ENIF1, GNAZ, SLC9A2, PDK3, TF, LHX6,
OASL, GABARAPL3, CDHR1, P2RY10, MAST1, PCDH17, MYH13, SH3YL1

Gene list: NCI-H838
